# hexose catabolic process

Organism: Saccharomyces cerevisiae S288C
Source: Gene Ontology annotations
Aspect: biological process
Evidence codes: IMP mutant phenotype

The chemical reactions and pathways resulting in the breakdown of hexose, any monosaccharide with a chain of six carbon atoms in the molecule.

Genes annotated directly (1):
- RBH2 (Rbh2p): involved in, IMP PMID:23185390

Further genes annotated to more specific terms (42):
ADH1, ADH2, ADH3, ADH4, ADH5, ALD2, ALD4, ALD5, ALD6, AMS1, CDC19, ENO1, ENO2, FBA1, FBP1, GAL1, GAL10, GAL7, GLK1, GPM1, GPM2, GPM3, GRE3, HXK1, HXK2,
PDC1, PDC5, PDC6, PFK1, PFK2, PGI1, PGK1, PGM1, PGM2, PMI40, PYK2, TDH1, TDH2, TDH3, TPI1, YHR210C, YNR071C

Identifier: GO:0019320
Synonyms: hexose breakdown; hexose catabolism; hexose degradation
Parent terms: is a hexose metabolic process; is a monosaccharide catabolic process
Child terms with annotated genes: fructose catabolic process (2); glucose catabolic process (32); mannose catabolic process (5); galactose catabolic process (8)
